Organism: Rattus norvegicus
Source: Rat Genome Database disease ontology annotations
Evidence codes: ISO sequence orthology

Genes annotated directly (1):
- Gyg1 (glycogenin 1): ISO from OMIM; ISO from ClinVar PMID:16199547

Disease: Polyglucosan Body Myopathy 2
This disease is is an autosomal recessive disorder characterized by proximal muscle weakness of the lower limbs resulting in gait disturbances. The disorder is slowly progressive. Muscle biopsy shows accumulation of polyglucosan, which contains abnormally long and poorly branched glucosyl chains and is variably resistant to digestion by alpha-amylase.
Identifier: DOID:9002303
Synonyms: PGBM2; POLYGLUCOSAN BODY MYOPATHY TYPE 2
Parent terms: is a glycogen storage disease; is a Muscle Weakness
